Relations of Homo sapiens CDKL2 in curated interaction databases, through Pathway Commons

CDKL2 interacts with ADAR (IntAct/BioGRID) [PMID 32707033]; ADD1 (IntAct/BioGRID) [PMID 32707033]; APP (BioGRID) [PMID 21832049]; BCLAF1 (IntAct/BioGRID) [PMID 32707033]; C1orf35 (IntAct/BioGRID) [PMID 32707033]; CAPRIN1 (IntAct/BioGRID) [PMID 32707033]; CAPZA1 (IntAct/BioGRID) [PMID 32707033]; CAPZA2 (IntAct/BioGRID) [PMID 32707033]; CBL (HPRD) [PMID 7721825]; CDC37 (BioGRID) [PMID 26186194]; CDK14 (IntAct/BioGRID) [PMID 28514442]; CEBPZ (IntAct/BioGRID) [PMID 32707033]; CENPV (IntAct/BioGRID) [PMID 32707033]; CGN (IntAct/BioGRID) [PMID 32707033]; DBN1 (IntAct/BioGRID) [PMID 32707033]; DDX18 (IntAct/BioGRID) [PMID 32707033]; DDX47 (IntAct/BioGRID) [PMID 32707033]; DDX5 (IntAct/BioGRID) [PMID 32707033]; DDX52 (IntAct/BioGRID) [PMID 32707033]; DDX54 (IntAct/BioGRID) [PMID 32707033]; DHX30 (IntAct/BioGRID) [PMID 32707033]; DKC1 (IntAct/BioGRID) [PMID 32707033]; DSG2 (IntAct/BioGRID) [PMID 32707033]; DSP (IntAct/BioGRID) [PMID 32707033]; FKBP5 (BioGRID) [PMID 33961781].
CDKL2 interacts with FRY (IntAct/BioGRID) [PMID 23602568]; GAR1 (IntAct/BioGRID) [PMID 32707033]; GNAS (IntAct/BioGRID) [PMID 32707033]; GNB1 (IntAct/BioGRID) [PMID 32707033]; GNB2 (IntAct/BioGRID) [PMID 32707033]; GNG12 (IntAct/BioGRID) [PMID 32707033]; HSP90AA1 (IntAct/BioGRID) [PMID 26186194, 28514442]; HSP90AA4P (IntAct) [PMID 28514442]; HSP90AA5P (IntAct/BioGRID) [PMID 26186194, 28514442, 33961781]; INA (IntAct/BioGRID) [PMID 32707033]; KIF14 (IntAct/BioGRID) [PMID 32707033]; KIF23 (IntAct/BioGRID) [PMID 32707033]; KRI1 (IntAct/BioGRID) [PMID 32707033]; KRTAP11-1 (IntAct) [PMID 23602568]; LIMA1 (IntAct/BioGRID) [PMID 32707033]; LSM14A (IntAct/BioGRID) [PMID 32707033]; MACROH2A1 (IntAct/BioGRID) [PMID 32707033]; MAP4K2 (IntAct/BioGRID) [PMID 32707033]; MCM3 (IntAct/BioGRID) [PMID 32707033]; MKI67 (IntAct/BioGRID) [PMID 32707033]; MRTO4 (IntAct/BioGRID) [PMID 32707033]; MYO1B (IntAct/BioGRID) [PMID 32707033]; MYO1C (IntAct/BioGRID) [PMID 32707033]; MYO1F (IntAct/BioGRID) [PMID 32707033]; NAT10 (IntAct/BioGRID) [PMID 32707033].
CDKL2 interacts with NEFL (IntAct/BioGRID) [PMID 32707033]; NOC2L (IntAct/BioGRID) [PMID 32707033]; PCM1 (IntAct/BioGRID) [PMID 32707033]; PDCD11 (IntAct/BioGRID) [PMID 32707033]; PHKA1 (BioGRID) [PMID 26186194, 28514442, 33961781]; PKP2 (IntAct/BioGRID) [PMID 32707033]; PLEC (IntAct/BioGRID) [PMID 32707033]; PNN (IntAct/BioGRID) [PMID 32707033]; PPP1R9B (IntAct/BioGRID) [PMID 32707033]; RBM14 (IntAct/BioGRID) [PMID 32707033]; RBM28 (IntAct/BioGRID) [PMID 32707033]; RET (BioGRID) [PMID 32707033]; RNF123 (BioGRID) [PMID 29676528]; RPF2 (IntAct/BioGRID) [PMID 32707033]; RRP1B (IntAct/BioGRID) [PMID 32707033]; RRS1 (IntAct/BioGRID) [PMID 32707033]; SPTBN1 (IntAct/BioGRID) [PMID 32707033]; SRP9 (IntAct/BioGRID) [PMID 32707033]; THRAP3 (IntAct/BioGRID) [PMID 32707033]; TJP1 (IntAct/BioGRID) [PMID 32707033]; TP53 (IntAct/BioGRID) [PMID 32707033]; UTP18 (IntAct/BioGRID) [PMID 32707033].